Organism: Homo sapiens
Source: ChEA3, Enrichr query co-occurrence library
Content: the 300 genes that most often appear with the factor in gene lists submitted for enrichment analysis

Co-occurring genes (296):
OTX2, LHX5, SP8, PAX6, ZIC5, NR2F2, ZIC2, SOX2, LMX1A, FOXB1, SOX21, DMRTA2, PITX2, SIX3, CADPS2, LHX2, FEZF2, EMX2, ONECUT2, ZIC1, FOXA1, AURKB, OTX1, EN1, DLX1,
POU3F2, SALL1, SLC6A2, LPAR1, LRIG1, SALL3, BARHL2, DLX5, LHX1, MSX2, CYP26A1, PAX3, CHD6, BMP7, LHX9, CNTNAP2, EOMES, MECOM, ISL1, TFAP2A, OSER1, FOXA2, SATB2, LMX1B, PTPRZ1,
SFRP2, PTP4A3, GATA3, GBX2, DLK1, PCDH8, OLIG3, UNCX, DLX6, SHOX2, FOXG1, PAX7, DBX1, LHFPL3, NEUROG2, SLIT2, CRABP1, VAX1, TFAP2C, GAD1, EMX1, CBLN1, SIM1, SOX11, DLX2,
HOOK1, FOXD3, MNX1, CACNA1A, EBF3, SFRP1, NR2E1, ASCL1, MEIS1, POU4F1, DMRT3, CXCR4, ALX4, EPHA7, IRX2, SOX3, NTN1, EBF1, NTRK2, POU3F1, SOX1, OTP, EBF2, SOX9, RGMA,
FLRT2, IRX3, EFNA5, POU3F3, PROX1, PXDN, BCL11B, SIX1, IRX1, LHX8, FGFR2, ZBTB16, MMP25, PDGFRA, GRM8, GABRA5, BARX1, ADGRV1, ECEL1, ADGRL3, PAX2, TBX15, PLPPR3, ESRRG, CELSR1,
COL2A1, PRKRA, ZIC3, OLIG2, NCOA3, LRP2, RFX4, HOXD10, PRDM16, TBR1, FOXD1, TINAGL1, ID4, CDH19, LEF1, COBL, NR2F1, ZFHX3, SLC6A15, CASZ1, ANK1, NRN1, EN2, SHH, EVX1,
UNC5D, IRS4, AASS, TBX18, GSC, GRID2, FOXP2, PAX9, SEMA6A, TFAP2B, PRDM14, NR5A2, TAC1, TLX3, GRM4, ADCYAP1, INSM1, ZFHX4, BHLHE22, ALX1, IGF2BP1, GATA4, SIX2, ADRA2A, GLI2,
PLXNA2, NLGN1, FZD9, BCL11A, TMEFF2, CHEK2, WNT7A, FGFR1, SHISA2, SOX17, LHX4, HOXD11, PAX5, DAB1, GRIK3, TOX3, CTNND2, TCF7L2, LRP1B, MAFB, NPTX2, UNC5A, NR4A2, SP9, HES3,
LIN28B, PITX1, SYT6, GRIK5, SYT1, LGALS12, GDNF, SP5, ROBO3, TWIST1, RBFOX1, FZD10, CHST8, CACNA1E, MSX1, FOXC1, FST, GAD2, VAT1L, IGFBP3, EGR1, BDNF, SIM2, GATD3, NRXN1,
SOX5, ONECUT1, TBXT, EYA1, GSX2, ZIC4, DUSP6, VIPR2, CADPS, BMP2, FGFR3, GATA2, RUNX1, DLL1, GFRA1, DDR2, FZD1, IRX5, GLI3, TAFA5, NFIA, PCDH7, TENM2, SIX6, SLITRK3,
RELN, DPYSL5, LINGO1, ERBB4, NR5A1, TBX3, CYP26B1, LRCH4, HAND1, PCDH17, MEIS2, ALDH1A2, IGFBP2, SERPINB8, MOCOS, PHOX2B, CTNNA2, ATOH1, NAV2, TLL1, NGFR, GFI1, NFIB, S100G, DDX11,
BHLHE40, WNT3, LGALSL, ELAVL2, COL1A1, DACH1, PDE10A, CYP1B1, MEGF10, CDK5R2, LHX6, HOXD8, PCDHGA5, UBA2, EDNRB, FGF8, TRIM71, TBX20, HEY2, TRPM2, FOXF2

Transcription factor: FEZF1 (FEZ family zinc finger 1)
